MAF (MAF bZIP transcription factor) (part 2 of 5)
Homo sapiens, GTRD 20.06

Method: at least one ChIP-seq meta-cluster of the factor in the promoter, -1000 to +100 bp from the transcription start site

Bound genes, continued:
CLK4 ID2 HMGN2 CRTC2 ENSG00000248503 AP2M1 LSM11 GLT8D1 RABGGTA ABCB9 ZNF566-AS1 ERVK3-1 TEX9 IGHVIII-13-1 ENSG00000245281 IPCEF1 HSF2 AHDC1 ENSG00000279988 ENSG00000271853 SLC12A9 USP13 HMGN4 PDE6B AC243654.1
CCNYL1 ENSG00000262587 MAD1L1 PNKP SMIM29-AS1 GAS2L1 MAP3K9-DT ENSG00000272888 PDCD2 ENSG00000280537 LOC101927993 ENSG00000267121 PCSK6 RNU6-1238P IL3RA SACK1D POLR2L SLC7A10 AC021422.1 NOP16 AC127496.6 DNAJC4 GNPAT VAPB PHPT1
FUT4 ENSG00000230091 CDC50A INPP5A ZDHHC7 ENSG00000267321 DOCK9 IL4 MIR4466 SPATA31G1 CCNI2 AC105180.1 EXT2 ENSG00000243696 CEP19 LRRC4 MMD ACOT7 METTL21A ZNF805 DCAF17 RPS6KB1 AP003555.1 HSPA1L CTR9
CLINT1 LSM3 UQCRB SLC20A1 ENSG00000250692 NEO1 ENSG00000245552 PABPC1 REL-DT TNFRSF4 PPCDC RUVBL1 ENSG00000272969 INTS5 ENSG00000159239 TNPO2 PITX3 AL020994.1 INO80 MICOS10 ENSG00000259122 VAMP1 MBOAT2 MTO1 SLC25A38
LYVE1 ENSG00000280326 AC051619.7 TJP2 UQCC3 TPRN NIPBL AL627171.1 MIR4425 SAR1A TSC1 ARHGAP45 GABPA PANO1 HAP1 AP001269.4 ZFPL1 CYBC1 TYW5 ENSG00000247317 ENSG00000163156 EPC1-AS1 ST3GAL1 CTSL3P ENSG00000227766
VKORC1L1 KAZALD1 DAZAP2 ADD2 ENSG00000258674 ENSG00000229766 ZNF44 KDM5A NBPF19 PPIL6 ZFAND2B RAB4B ARHGEF33 NEU3 SRPK2 BBIP1 ZP1 MOB3B ENSG00000235042 STK26 ILF2 UCK2 BRD4 TRIM52 TAF11
DOT1L ENSG00000251405 DUSP6 CCDC186 MIATNB CARHSP1 DYNLT2 CTNNB1 CSE1L-DT GHDC ZSWIM7 IL17RE MEI1 KANSL2 PCED1B PPARGC1B C8orf82 LOC101929488 THAP5 RANBP3-DT ENSG00000271656 FBXL4 EOLA2-DT PIGV RNGTT
PRPF4 ZNF737 OGFOD3 MIR135B USP11 AL135818.1 ENSG00000237955 RAB3B AC087521.3 BCL2L1 CRTC1 CD247 VPS33B-DT LOC124902280 MRPS30 HS2ST1 LFNG BCR PELP1 MARK2 ETF1 LRRC59 TNFAIP8 SNHG15 AREG
AL158071.4 VARS1 RN7SL363P DENND5B LINC00467 AVPI1 EIF3E MIR7845 ENSG00000271302 MIR3199-2 OGA RPL38 PHLDA1 AP004609.3 KCTD17 AC078909.1 DDX3Y MICU1 ENSG00000268230 XKR5 PAK1IP1 CHRNA6 HLA-DQA1 IFT22 TMEM14A
LCDR PPP2R3B KATNAL2 ANO10 MRPL20 SERTAD1 KIF20B ARHGAP25 ZNF273 MIR760 CYTH3 ENSG00000223813 DGAT2 RAB40C DLST POP1 ROBO3 HPS1 SDR39U1 ALKBH7 HAUS2 TICAM1 PPP1R21 BCDIN3D GLYCTK
CALHM6 LPCAT1 RBBP4 FUBP1 RBPJ MRPS34 IKZF5 DNAJC1 CNGB1 KTI12 ENSG00000256030 AC245140.2 CEP43 SLC12A8 SNRPD1 FZD1 ATG9B GFOD1 ZNF41 LTBP3 MCRS1 AC092119.3 ENSG00000239911 C12orf60 AC121338.2
MAP2K3 MIB2 LINC02693 APOL1 MST1R RTN4IP1 ACSL5 ENSG00000267022 DDIT3 ENSG00000273272 ENSG00000246898 DCP1A IFNAR2-IL10RB PPP2R5B KANSL1-AS1 TNS3 BTRC LINC00336 XRRA1 TMTC4 TMEM260 MTA3 HAX1 PARK7 PTGIR
SAP30L-AS1 RAD52 FIG4 ZNF2 IL26 TMEM248 GFUS LOC101927572 TMEM107 MMS22L ENSG00000280734 PEX11A THUMPD3-AS1 WAPL CDK20 BICRA-AS2 ZFX-AS1 AC024267.6 CLDN14-AS1 ITCH ABCD3 ENSG00000164393 DMAC2 RAB8A LZTFL1
ENSG00000258230 ULBP1 IWS1 ENSG00000248993 SNORA50C PJVK ENSG00000280351 WDR45B SOWAHC FRA10AC1 WDR19 WDR81 AL121672.3 CLIC2 TSLP AL391262.1 MLST8 LINC01970 P4HTM CHML SLC37A4 EIF3H DSP ENSG00000234026 ZNF516-DT
ENSG00000255432 MOAP1 STXBP5-AS1 PPFIBP2 COPA IL6ST ZBTB38 KLHL29 UBXN8 DNM3 SLC6A8 NR2F2-AS1 ENSG00000230284 ENSG00000256262 SFRP4 SMNDC1 MFHAS1 FAM86GP INTS11 NUDT18 ENSG00000225760 ACKR2 SCAMP2 BTF3 RAD51
MRPL40 HPRT1 ENSG00000282827 RRAS2 TUBAP14 GPR146 ENSG00000205464 MED13L AL121906.1 HMGB1P5 ZC3H8 LINC00351 PABIR2 SPATA24 RFK RAB11B-AS1 KRAS MT-ND3 ANAPC1 ENSG00000267986 MIR4470 AC016738.1 ENSG00000231793 ENSG00000264029 ATP6V1G1
DYRK1A HEY2-AS1 CD99 ZFR LAMA3 SLC35D4 RPL37 AC103591.3 NCOA4 DTNA ANKRD44 ENSG00000268750 ABITRAM PRKCB NPAS1 ZKSCAN2-DT PITHD1 AL161668.1 ENSG00000259094 SYNGR3 EXTL2 TBC1D1 NR1I2 ENSG00000260851 RPS20
CPSF2 PROX1 BZW1 H2BC7 MAZ SGTA AL357054.4 MIR5192 ARL8B DPY30 TSEN2 ERBB2 MSLNL ABCG1 RALBP1 HLA-A CYB5R5 ENSG00000253172 FAM20A ENSG00000273184 RPL27P9 RASGRP2 RNF212B ME2 ZNF418
TMED2 TNRC6C KLHL17 TPRA1 BRD9P1 ENSG00000269533 UBE3B GTF3C5 TNFRSF10B-AS1 LHPP ZNF684 RSL1D1 MTMR3 FLVCR2 SLC26A11 CLASP2 TYW1B NPW FYTTD1 MRPL11 NUDT3 CCL4 ENSG00000267383 TRAPPC9 PSMD3
ENSG00000213601 EHHADH MSL1 UBN2 CDADC1 RN7SL749P ENSG00000239719 USP27X-DT PCGF1 FAR2 RN7SL241P TMEM203 ALDH1B1 LYSMD1 SARNP OGDH WDR4 ZNF140 SSNA1 PHKB BAHCC1 ENSG00000167774 PPP1CC AMIGO3 PPP2R3C
MRPL44 GOLGA7 ENSG00000251438 NPLOC4 COL4A2-AS2 SSPOP CBR1 TUT4 MDFIC AC116036.2 MNT SPON1 RNF167 AL050343.2 COX7C MARCHF6 BTBD19 TRAJ38 SF3B5 TRPA1 NR4A3 FAM234B ZBTB18 CPQ PPP1R16B
CAND1 LOC101929494 PDGFA LNPEP ZMIZ1 ENSG00000282206 TSC22D1 RLF ENSG00000273047 FDX1 TMEM169 SIRT2 COX6C SS18L1 ENSG00000226912 PLEKHA2 WDR11 COL16A1 RBBP5 ENSG00000267852 TRRAP ASF1B KDM4C ENSG00000145075 HS1BP3
JUND PSME4 TIMM29 ENSG00000240097 PDZD11 H4C4 AC107982.3 RN7SL23P AC009133.2 POLD3 UPF3B DHCR7 LSM6 OSBPL11 YIPF1 IL4I1 AC009630.2 PRCP FCHO1 TNFRSF10A SDE2 TAF7 RPN2 FBXL22 PTPRK
HECTD3 MAPK3 AL359711.2 RETREG2 SCARNA17 ENSG00000111671 ENSG00000262352 HINT3 ENSG00000281676 ENSG00000255663 ENSG00000255439 SMURF2 NCEH1 ZNF32 LOC101926907 CALN1 TMTC2 MIAT ENSG00000273154 PSME1 FERMT3 ZNF787 LINC01376 MYCBP2-AS1 RFC3
FSTL3 ENSG00000198948 MAPK14 AC116312.1 C1orf35 H3C1 AC004637.1 TAP2 AAGAB TNFSF12-TNFSF13 RABAC1 SKIC3 SEMA6C MAP4K2 AC020922.4 AC110769.2 AC011468.5 RPS6KA2 ARNT HNRNPDL PCED1B-AS1 ARL5C AC243965.2 LMTK3 DIO2
MUC1 SLC29A1 UQCR11 AL022313.2 RN7SL30P TNFRSF12A IPO11 RPL27 AP003064.2 PPP1R18 AC068418.1 CETN3 SNAPC1 DHX8 NDC80 GON4L LINC01018 ILK LRRC74B DUSP1 MED6 EAF2 NDUFAF2 CARNMT1 ESR2
FRMD8 AC125611.3 SLIRP-OT1 DIP2C PDE1B NAIF1 LOC646012 TEX14 TPGS1 ZNHIT2 MBP AC018926.2 TBC1D25 TAF4B TUBG2 RNF32 CLCA2 AC005342.1 EMC9 RTL8A LINC00528 RPS8 PARP11-AS1 FLVCR1 POU3F1
ZFYVE28 PRKAR2A-AS1 SEC62 CAB39 ASPM DPY19L4 GPATCH3 LOC391713 RFXANK INPPL1 DCTN6 MIR4710 RBBP6 E4F1 STX18-AS1 MCTS1 MT-CO1 TATDN1 LINC01630 TPRKB TLCD1 CD164 FAM3C LINC00237 AL121845.4
PDRG1 SLC12A2-DT ENSG00000251535 AL121895.2 CFAP298 RAD50 NEMP2 SH3BP1 AKNA BMS1P4-AGAP5 ENSG00000253603 H2AZ1 ENSG00000196295 ZNF101 TOB1-AS1 RPL26L1 DZIP1L BAZ1A THAP4 SEC16A RN7SL473P PSMD11 ZNF778 SGO1 FUT1
ENSG00000279742 POLE3 MARCHF2 ULK3 LINC02982 MDN1 NEK9 AL049796.1 SAP30BP H4C12 ENSG00000262708 CLIC1 UBE2R2 INPP5B RNA5SP146 AC009961.1 GMEB1 HAUS8 RAF1 AC092422.1 MAGOH-DT MED22 TAB1 KIF21A ENSG00000229989
TCHP PLA2G15 BRME1 COQ7 TMEM45A SMG9 ATOX1 RBM5 ASPSCR1 MED14 ISG20 L3HYPDH PSMA1 MIR5692A2 RNU7-60P ZNF605 GPSM1 REXO4 ATP2A1 IL6R-AS1 CDIPT ENSG00000258615 H2AZ2-DT LINC01252 PDIK1L
STARD10 PPIG PPARD TIMM23 CHD6 ALDH6A1 ENSG00000279605 NFXL1 UPP2 C4orf46 TRIM3 RPL13 REEP3 JMJD6 PRR29-AS1 ZNF26 ENSG00000275674 MYH11 AC022098.4 ANKH OXR1 RNF207 ENSG00000279086 APEX1 HSD17B10
SUGT1P3 ARHGAP26 ENSG00000259687 RIC8A ITGA4 ENSG00000263934 MRPS21 ACO1 ASAP1 ENSG00000243501 CP ZBTB22 DCAF12 IDS IRF9 SNORA17B RFTN1 SHLD1 COL19A1 ENSG00000259609 CAP1P2 ENSG00000265008 PCNX4 WDR11-DT PRMT6
RABEP1 INTS7 KIRREL2 PLOD1 FGF14 CCDC71L SLC24A4 ENSG00000279225 XRCC2 MAPKAPK5 KHDRBS3 TMEM115 UBL5 ENSG00000225513 LAMP2 NUDT22 FKBP1B MRPL13 MFSD12 ENSG00000267314 EEF1B2 TNIP2 CFAP119 IFIH1 M6PR
MTFR1 PTGES2 SRRM2 SNHG8 AC007250.1 MIR3945 AC011455.1 RCAN1 FCHSD2 DLGAP4 SAT2 RAB36 AP003068.3 NEDD9 SEC22B DSN1 DNAJB6 RASL11B LOC100996437 ERLIN1 ZFHX3 VASN TOM1 PYROXD1 RNVU1-4
ALKBH3-AS1 BEST1 GPAM H2AC4 ZNF559 ENSG00000259238 ENSG00000274845 RNU4ATAC TSNAX-DT ZFP14 TACC2 CACYBP MICAL2 ZNF580 ENSG00000269110 RGL1 LRRC8C-DT CTSF FBXO7 ZNF652 FNDC3A HINT2 ZNF687-AS1 SLC25A14 PRDX2
MTHFD2 ENSG00000237352 CDAN1 RNU2-63P CORO6 SETX FARSA ENSG00000267268 SNORA66 RPAP1 PLAT AEBP2 MYO5A KCNQ1 ADAR CDK17 DDX18 RNF103 TBC1D8 ZNF574 DCBLD2 PSRC1 SPATA13 SLF2 LINC03065
PIGL RGS3 TNFRSF9 RN7SL652P WDR74 DCTN6-DT ZNF420 NEPRO-AS1 KCTD9 TDRD3 TSPAN33 ENSG00000238166 TNFSF13B SLC17A5 LMNB2 DNAJB5 NFIB AC131254.2 PM20D1 C8G RNF216P1 GBF1 SLC35A1 BPNT2P1 UCHL3
LINC00896 RCE1 LOC105372424 SVIL USP27X ANKRD39 FRMD6 ADD3 GTF2E1 ENSG00000252139 CRK KIF4A CAGE1 ATP5F1B DAP-DT TNFRSF10A-DT AGBL2 AZI2 TMEM67 CLK1 ENSG00000264300 TMOD3 UBE2V1 PGAP1 TMEM62
MCAT SLC38A4-AS1 ENSG00000279428 KLHDC3 ENSG00000220804 MAFA MAPK1 PPT2-EGFL8 MYCBPAP ME1 RHBDD2 SCTR-AS1 PEX10 TMEM256 TMEM68 C9orf72 ABCA15P ZNF562 INHBA CACTIN SPEF2 AC011726.2 ATP5IF1 PIERCE1 MT1A
ARHGEF39 RBM14 C22orf39 CRLS1 GPX1 FAM86B3P GADD45G DUSP3 MPZL1 SUPT16H CXCR1 AC068898.2 ENSG00000257808 PURG ENSG00000231566 ENSG00000255568 WDR90 ZNF718 DNAAF19 IFNGR1 PSIP1 TSLIG1 METAP1 TMEM266 CCDC51
SNHG29 PHF3 ENSG00000226864 ACTR8 ENSG00000264920 DNAJC25-GNG10 SNORD55 AP001350.1 ITM2C DRC9 CAMTA2 KIFBP OXNAD1 CUL4A P2RX4 ZC2HC1A RETSAT LINC00652 KRT8 CCDC28A-AS1 RALGAPA1 ATP6V1H HARS1 ACYP2 AC005606.2
ENSG00000279393 FEM1C SGPP1 COQ10B IL10RB STXBP3 YIPF6 DHX34 ENSG00000231188 PPP1R27 HDGF PLD1 FGFR1OP2 TWF2 SPEN ZSCAN20 TDRKH WASHC2A ZNF594 ELF2 MT1F SMC2 RMST AC009403.2 AKR1C3
HSPA5 MIR23A CYRIB FAM110A CRTAP ENSG00000254680 ARFIP1 PARD3B ZNF552 SWSAP1 GCLC CNPY4 PIGU AC239799.1 KIAA0040 DDX47 ENO2 ENSG00000249846 SETP11 ZNF77 GEMIN4 JUN JUNB KLF2-DT OTUD1
RNF113A RNU6-999P ERV3-1 ING2-DT LOC101928894 ABLIM1 MON2 C3orf52 ENSG00000259349 MRPL58 KRT6C CEP15 C3orf18 ENSG00000268364 HUS1 OSGIN1 LINC02846 CCNC ENO1-AS1 ENSG00000256917 TMEM140 AL390760.1 MRPS23 ENSG00000204685 ZNF441
ATRNL1 SBDS ENSG00000279809 MYO1D DOCK11 DDRGK1 GTF2F2 HERPUD2 AP1B1 PTPN9 SEC61A1 RTN4 DDX25 GSTO2 VPS13B-DT ENSG00000237436 AC091045.1 AL592071.1 KRCC1 PBRM1 MTR ENSG00000280449 AL050403.2 SPAG7 SAFB
ENSG00000225971 TMEM231 LETM1 FLT4 PLK2 GRINA AC129510.1 GSTZ1 ZNF34 DNAAF3 SNRPF XYLB GTPBP4 CCDC144A CYP2A7 GOPC TRBV7-2 RAB14 RPL23AP79 GPR18 ZSWIM4 KIAA2013 ZNF213 NFKBIA TTLL7
ENSG00000228293 HPS5 SANBR MAFF ENSG00000233695 NPHP3-AS1 ENSG00000251131 FAM111B MTHFR BABAM2 MIR548AW TYSND1 AC245014.1 SECISBP2L PASK HELZ2 PMEPA1 CTTNBP2NL GPS2 PXMP4 SGCB C8orf58 AL109741.3 TBP HLCS
AC004771.3 AL450344.3 WDR89 B3GNT6 TMEM30A-DT ZNF765 ABHD18 RPS6KA5 WASHC2C ENSG00000267261 LIPC TAS1R1 ENSG00000268729 ESRRA ZDHHC16 CRADD ENSG00000120341 NOL10 GART ARMH1 GRAMD1B PNCK C12orf75 FNBP1 BTBD9
SMG1P5 LITATS1 RPGRIP1L PTTG1IP ENSG00000229388 POLR3B NPAS2 NDUFS2 MRPL48 LINC01787 RPS15P2 AP000892.1 HIP1 AC068473.5 WBP2NL CATSPERG CXorf65 PHF20 MOCS2 CROCC KLHDC4 AL158152.2 CYP39A1 ZNF19 CFAP107
DYNC2I2 AC005972.3 GNS NLGN2 NOXO1 DLX1 IL1R1 ADNP NAGA ENSG00000277444 AC022509.4 TEX10 AL136115.1 KIR2DL1 AC026191.1 JARID2 PLXNA2 NOL7 RBM44 PHLPP1 AL121985.1 DERA ZNF251 STAT1 STAM-DT
CCDC148 RPL32P3 AL133396.2 KLHL12 EIF4H MIR93 KBTBD4 TRIM59-IFT80 ENSG00000267299 EMC1 G2E3 ICE2 YPEL3-DT RAD51D PSMA6 COX8A IMMP1L CDK7 USP42 CDH13-AS2 ENSG00000274075 AK4 NUF2 MYEF2 TTC36-AS1
MTCO1P15 CCAR1 TMEM116 AL359915.1 CELF6 RPLP0 POLR3K SIRPG TPST1 IRAG1-AS1 ENSG00000267552 DRC5 PRKCSH ENSG00000258620 BAK1 MIR4797 PLAG1 PEX3 RPL7AP60 TSPAN4 AC097639.1 MBD1 SEMA4D ATP5F1E MTCP1
RN7SL444P CDC20-DT TBC1D10C RIF1 HSDL2 HEMK1 LYPD6B PCM1 PDE4DIPP6 TAF13 TRIM2 AL355075.3 MAP4K3 HMMR DENND2B MMADHC PKIA ABCE1 DDX56 CYP4V2 LAX1 LOC124909376 FARP2 PRDM10 MRGBP
ENSG00000272259 TRIM15 N4BP1 PIGA NELFE GAD1 SPRING1 DLG3 CLASP1 SNRPD3 WDR59 EPHB3 ATG16L1 ZCCHC4 EMC10 ENSG00000269145 LINC00960 HEATR3 ENSG00000154874 DPEP2 KIN PCF11 GPHRA TMBIM6 GSTCD
CSNK1A1 AC015712.1 NEURL4 RBCK1 FER1L6-AS1 ZBED11 ISOC2 FAT2 RDH5 ENSG00000261029 FN1 EEF1E1 TIPIN GABPB1 HIC1 CREM ENSG00000279631 KAT5 CATSPERD DCTN5 AC114956.3 SP4 ANKRD10 COMTD1 PDE5A
RAB28 N4BP2L2 MED19 ZNF69 ENSG00000275406 LPGAT1-AS1 ZNF614 ZNRF2 IMPA1 FGFBP2 CREBZF TTC22 MKS1 ZNF528 NFILZ OGT GLTC1 LINC01227 TUBA1B ABHD13 ARL2 AC130895.1 KIAA0319L CAV2-DT PCGF3
TIAL1 H1-4 ZFAND1 RNU6ATAC32P SMIM9 NHP2 TOB2 ZBED5-AS1 CDK19 CCDC120 NREP DEDD MIOS ALKBH6 ENSG00000267477 HEXB ENSG00000213904 PMEL MAP2K4P1 CA10 VPS26C GGT7 KLHL28 SMIM12 DHRS13
RASAL2-AS1 DEF6 TRIAP1 ENSG00000269107 FAM76B TTC34 UAP1 PCOLCE PDE2A-AS1 PDSS2 FEM1B CDK4 HHLA2 FNDC3B PDK2 ENSG00000280110 ENSG00000229228 ZFHX4-AS1 ENSG00000249240 AC134772.1 ZNF526 LMAN1L PAXIP1-DT SGCA MARS1
HMGCS1 BCL2L11 LINC01126 VPS50 EP400P1 KPNA6 ACADSB ENSG00000278013 LPP ENSG00000267318 MTIF2 DGKD CDC23 LGALS8-AS1 RBBP8 HES6 EMC3 ENSG00000260302 GABRA3 CWF19L1 LOC124900305 ALDH1A2 ZMYM6 AC044839.2 VEZT
ABI1 MIR1301 RIOK3 RBMX RNU6-1231P NKTR NINJ2-AS1 MIR4728 BACE2 ENSG00000279879 MRTFA ZNF223 MEGF6 ENSG00000224263 RNY4 PBXIP1 CAPN15 BPIFB9P ENSG00000250159 NPHP3 FHIP2B AC091564.3 QPCT DACT3-AS1 PPP2R2D
GRAMD1A FKBP5 ARID2 MYH9 ACCS EBAG9 Z98752.4 RP9 CACNG2 UXS1 P2RX6 ANKRD11-AS2 SLC41A3 CROCCP3 PHETA1 POFUT2 LOC102723690 ACAD8 NDFIP2 LINC-PINT SERF2 GOLGB1 DIAPH2-AS1 BRD3 GADD45B
GOLGA6L22 TMEM156 TMCO4 ENSG00000280032 FDPSP4 YWHAQ CCT4 FKBP1A PAN2 AIF1 GDPD5 RAC1 ZNF518A MDM4 FSIP1 OSBPL7 DPY19L3 TM9SF3 NSFL1C PTCH1 PPP1R37 SMYD4 ZNF252P FANCG ANKRD40
SLC8B1 SLC46A3 RNU5E-1 HNRNPUL2-BSCL2 KIAA1328 BAG6 POLR3GL UBA1 MAN2C1 DLGAP4-AS1 TLE3 KIAA0825 SELENOO TMEM167B NAAA LAMP3 ZNF781 AC008897.2 SH3BP5L AC011445.2 KGD4 AC006581.1 AC091212.1 MIR27A AC090559.2
SCO2 ZNF226 FAM81A COL6A1 POLD1 ENSG00000253695 FAM120C TIPE1 AC136475.3 IFNLR1 ZNF484 TMBIM1 AL139424.1 CNOT6 ZNF83 TUBA1A PRR5 TPP2 LGMN RNF217 TMEM79 C5orf15 ZNF257 RNU1-2 ACTR3B
FUZ SPATA2L LY6S-AS1 ENSG00000277496 B3GALT9 RIMOC1 LINC01623 ZNF682 ENSG00000232931 ABCD4 SAP30 GINS2 ZGRF1 PPP5D1P TMEM109-DT ENSG00000261485 FAAP100 ICAM1 RAB30-DT ENSG00000257252 ZNF132 BTG3-AS1 AC121757.1 ENSG00000253666 UBLCP1
MBTPS1 ZSCAN29 HOXA5 ENSG00000272752 ZNF559-ZNF177 AC008438.2 AL021707.5 LACTB ACSS1 RNU6-821P IL10RA GPC2 SLC30A9 ENSG00000232117 ABCF3 POLE NALT1 METTL23 ZNF589 MED31 LY6G5C HOXB2 TSKU MYO15B MORN3
IPO5 LINC01585 ABL1 FDXACB1 AC108693.2 ATP5MF-PTCD1 SUMO1 LYRM2 AKIRIN1 KCTD13 MIRLET7G RILPL2 FRY DUBR CHD7 AURKB MAST3 SULT6B1 ZNF37A E2F7 TAGAP-AS1 WASF3 RPL3P9 OPALIN ZG16B
SGPL1 HIST1H3B ELOVL3 FAM133B MAPK13 RAB27B RGS9 ADRB1 ENSG00000279908 GABARAPL2 GRN CAPN1 RORA-AS1 TMEM44 SART1 MFGE8 ZNF491 LOC101928266 SNRPA1 ST18 ZMYND10 PAM16 GNRH2 MT-TL2 ZFP37
NDUFAF4 POLA2 UQCRQ TSTD2 EIF1AX RYR1 ARHGEF26-AS1 AL355001.2 HMGXB4 ENSG00000272273 FNDC5 RN7SL561P CENPA SPHK1 EEF1AKMT2 DYNLL1 DDX10 SMURF1 ENSG00000234494 ENSG00000260285 TSEN15 MIR3161 TES AC246785.3 RABGGTB
H2BC11 ZBTB25 BCL2 CATIP-AS1 VAMP3 FBXO32 PAX8-AS1 TALDO1 AL031665.2 C6orf120 PQBP1 ENSG00000233825 FH IPO4 GTSE1-DT MIDN AC083801.2 DNAAF11 SIPA1L3 ENSG00000223745 LINC01359 AL139384.2 ARL2BPP10 MIR4437 ARGLU1
AC005256.1 PDPR2P ATAD2B CYP26A1 ZSCAN16-AS1 B3GNT4 PELI1 CCDC175 SLC2A8 PSMG2 SRP68 GTF2A1-AS1 BAG3 TOR3A DNTTIP2 DNAJA4 ENSG00000213711 PIGQ NRXN1 FADS1 PVT1 POLR1C PAICS TRAF3IP2 LINC02851
NR1H3 DAB1 TRAV22 ZFAND6 SNRNP35 ALG2 PDE4B MRPS31P5 ENSG00000280194 TZMP1 VPS39 NDUFS3 COA1 AC138207.4 NDUFV1-DT MMUT CYB561 TDRKH-AS1 ACAD10 PPP1R8 XRCC3 PGM2L1 HMGB3P4 ZNF654 RNF26
RPP30 INTS15 SELPLG PIGP DPYD ARHGEF2-AS2 TLK1 SESN2 TMEM18 TNFSF14 DNAJC8 MMAB MRPS6 C1QBP DYNLT2B KDM5D BHLHE40-AS1 HEY2 IFFO2 ENSG00000257906 RPS9 TIGD2 ZNF335 STK24 PIKFYVE
HAS3 ZNF625 ZNF611 TUBB4B C5AR1 ENSG00000228709 DYNLL2-DT MAPRE2 ENSG00000278773 ENSG00000279065 STAT2 CEBPG CCAR2 ROBO2 C14orf132 RNVU1-17 GLDC ATP6V1G2 CD40LG HDAC9 NPC1L1 RNVU1-27 SFSWAP MARCHF10-AS1 RPPH1-2P
CABIN1 ENSG00000258529 CCNA2 ENSG00000133961 ANAPC16 ENSG00000269837 PPP1R13B TNNT1 CCZ1 FAM24B RPS13 RPRD2 UGCG ULK4 UXT SLC2A11 LRRC57 GINS4 SNX11 PRKX MIRLET7I AL022157.1 RNVU1-28 DDX17 NR6A1
SELENOS MIR548AJ1 RPS21-DT MIA2-AS1 RBM4B MOK PEX5L MRPL34 OPA1 AC104389.2 AF213884.3 GPRASP3 ACSM1 AL358473.1 STK32C SUZ12 SRP54 SYNCRIP MTX3 ENSG00000257221 ENSG00000267191 KCNK5 COX7A2L APOL6 ARHGEF19
ATP6V1B2 INO80E NXT1 ZC3H6 OR2H1 KRTAP23-1 IBA57 NDRG3 ZBED1 WAPL-DT CCDC32 COQ4 RALY HEXA ELP4 ZNF563 ENSG00000177337 CHAC1 ARHGAP31 INTS9 ATP5ME CACNB3 ZBTB42 ENSG00000228404 ENSG00000111850
OTUD7B BATF3 LINC02352 C14orf119 ENSG00000260493 H3-3A ATP2B1 PTPN23-DT ENSG00000242531 CCSER2 FAM174A-DT AC026691.1 SERHL2 SEC14L1 ENSG00000253395 CERS4 MIR4638 CDKN1C SNAP29 ENSG00000259375 FAM168A U2SURP C4orf17 LINC01890 AL162171.1
PLEKHH1 PORCN-DT CNGA1 ITGB1-DT ALKBH1 SOAT1 DNAJC21 AATF ZSCAN25 KLRB1 CTDNEP1 AAMDC SRGAP2 RNU6-1189P HSPA8 NEU1 NME1-NME2 CDCA3 RRAGA LINC02777 CNDP2 RHOH POLRMT ENSG00000254860 TRAPPC13
AL357140.2 PAQR8 DIS3 DSTYK CD6 SLC24A1 BDH2 BCL7A MIR933 ZNF576 FAM234A DIO3OS LOC105377155 NRROS ZNF331 AIMP2 PPCS LOC115308161 CPAP ENSG00000225259 DRG2 PPP2R5A DGUOK FBP1 AIF1L
KCTD8 SMG8 ATP5MC1 LOC124904642 TMEM70 PTGES2-DT ZC3HC1 NFYA SCAMP1 BTG2 FAM111A-DT ENSG00000203709 FIBP PDS5B SLC38A2 MYL5 ZNF28 MIR1245B CELF2 RBM15-AS1 TTC3 CCNE2 MAPDA PRECSIT PPP4R4
THEMIS2 LMLN METAP2 LINC01686 UBR3 WWC2 MRTO4 TMEM167A EDA2R ATF7IP2 CCDC157 SGF29 THG1L ENSG00000245958 ENSG00000251301 MOSPD1 ENSG00000240050 B3GAT3 ENSG00000215440 ZNF391 GCHFR SURF4 STX6 SKIDA1 AL049780.2
TMEM187 TMEM59 TNS2-AS1 DNAH7 HMBOX1 NDUFA6-DT CFAP20DC PEG13 DRD4 PATL1-DT TMEM38B FOXN3 AC007950.1 RIPK1 SERPINH1 AC099541.1 PPAN STOML2 LOC100131496 KCNQ1OT1 LDC1P MKNK1 CCDC181 RPS24 UTRN
C15orf61 DRC11 AP001267.4 ENSG00000264246 AC011495.3 ENSG00000103472 EMC2 SPECC1L EEF2K RBM25 CCT6B AC120024.1 TBC1D4 UBE2J1 GTPBP6 ARL2-SNX15 ARL14EP MIR378C COTL1 KIF5A HIVEP1 ENSG00000213228 PCGF6 ENSG00000279257 PIPOX
MIR4531 PSMB6 EXOC2 LRP3 GNB2 HNRNPM TCEAL5 ENSG00000280416 HSPD1 EVI2A GSK3B RCC2-AS1 SSB DONSON CAMTA1 TCP11 CDKL5 TMEM217 AIFM2 IFIT1 ENSG00000203804 ZNF475 TIMM10B GFPT1 ENSG00000233456
ACOXL KLHL25P1 EZR ZNF212 FRS2 MPZL3 ENSG00000255139 ENSG00000249738 ENSG00000279865 PELI3 CISD1 PTK7 HOXA10-AS ZNF417 DNMT1 MUC4 CYLD-AS1 EIF3L HMGN1 SRSF5 VPS9D1 IP6K1 KIAA1586 TMEM87B SLC16A3
OIP5-AS1 TUBGCP3 FDPS NIFK-AS1 MIR6853 COMMD3 PAGR1 TNFSF15 PPP1R15B SMG1 ENSG00000280304 BEX3 EFNB2 DNAJC10 ROM1 PSMC1 ZCCHC10 PTK2B AC104123.1 TRIM33 ENSG00000257327 GPR160 PAX2 SULT1B1 HEMK2
ENSG00000280530 TTLL3 SMIM14 KAT8 HNRNPA1 SMARCA2 KLHL27 TP53RK AP3M1 DCK TAOK2 ENSG00000276100 ORMDL3 AKT1 CNOT2 CRELD1 AC074044.1 SHLD3 HDDC3 ENSG00000178882 DBP SFR1 CENPN SLC10A3 LINC02043
SMCHD1 RIN3 SPNS1 AC093249.2 LOC124904795 AC005523.2 OTULIN ARMCX6 YWHAG ATP6AP1-DT IFT56 LOC105371062 PTPRC LINC02608 CASP7 TRBJ2-2 HYKK PITPNC1 USP20 SYNE3-AS1 GNGT2 ENSG00000169093 TPK1 BTD ZNF382
IGHVIII-38-1 TPI1 ARHGAP4 CALCRL ERCC1 SPTAN1 ENSG00000188002 MHENCR LOC124904631 WDR55 ENSG00000269514 DNMT3B CD244 ZSCAN21 ENSG00000240163 ENSG00000255144 LOC105378933 MSL2 RBM6 ENSG00000267751 DDX41 PRPF6 STX18 ENSG00000236550 PFDN4
TBL3 ENSG00000273724 STRIP2 C6orf47 AP001267.2 PPP1R11 ENSG00000269921 AC073842.2 MRPS7 CARHSP1-DT MIR193A CDK2 EIF3J-DT AP006287.2 IPO7 AC005520.5 XAB2 EPS8L2 PARP11 NSUN3 BAZ1A-AS1 HERC5 RETREG3 YBEY DFFA
ENSG00000279679 PTRHD1 DCDC1 PRKCD CCDC81 RNF122 AC022154.1 DDHD1 DTX3L DCTN3 SEMA7A CXCL8 ZNF493 PAFAH1B2 RNVU1-6 ARF3 IL18RAP SNHG33 ENSG00000231978 AC100861.2 PLPP6 AC010333.3 ENSG00000220412 PRELID1 C8orf33
CHN1 TEN1 CRYBG3 GTF2IRD2B LOC102724159 MTMR9 LERFS AC009088.2 DRC10 LINC01361 SPIRE2 MCMBP IL23A MMP15 ENSG00000236894 PLAC9 BEND3 KANK3 HACD1 EIF3J MKNK2 TMEM14B HEATR1 EPDR1 DERL3
GPN1 CYP4A27P ALG1L9P CCDC42 RALA GCNT2 GNB1L MRPL50 ABHD17C ENSG00000228265 CTRB1 XRN2 RUNX3 DAXX KLRG1 STAM ENSG00000197182 ENSG00000225511 UNC50 FSD1 CEP131 KDM3B CEP57 TAF6 ENSG00000233836
ZNF217 CWC25 UBE2Q1 DPF2 AC008443.4 CHAF1A LOC124903398 ENSG00000266844 GPR101 AC011595.2 FDX2 GNA13 ENSG00000267282 SLC39A10 OXA1L RPL36P6 CHKA C1orf52 EWSR1 ENSG00000229273 NELFCD CYBA WDR35 FAM91A1 FMNL3
CYP2D6 TRAM2 RAPGEF6 MAD2L1BP MORF4L1 LZIC PLPP4 SHISA2 SYT8 AC132872.3 LRP1B F3 DESI1 AC074032.1 RNF139-DT CD200 IGLC5 ENSG00000276089 CHCHD5 PNO1 TAF1A ATP8B2 MIR190B NKAIN1 ENSG00000063587
UQCC1 UFD1 SPATA13-AS1 ENSG00000273345 DNAL4 POLB FASTKD4 AP003717.1 SEC11A CHPF ZNF653 AL356055.1 ANKHD1 HSD17B8 RNU7-1 PET100 PLAA DNAI3 SMARCD3 ZNF236-DT CD36 BASP1 PYCR1 NBEAL1 KCNC3
ZNF774 AP1M1 CAMLG MARCHF7 PSTPIP1 TRBV13 MTRF1 B9D2 TMEM130 BRD9 ENSG00000232912 XKRX ERF MIR6090 SEC63 GET1 DPH1 GBA1 PBK GTF3C1 GBA1LP CALCOCO2 MPDU1-AS1 AL645608.1 AC012313.7
ENSG00000255517 PSPC1 SKA2 TRGV5P BRD3OS CBFA2T2 LATS2 LNX2 PIM2 LINC02614 RPL30P6 GTF2H2C ABCD2 MRPS9 IL31RA SERINC5 NOL11 USP39 TMCO6 ENSG00000253257 ZNF512 AC090617.3 TMEM161A PRXL2A TCERG1
SF3A3 RBM19 ENSG00000233626 SWT1 LINC01888 PRIMPOL NOTCH4 RPS20P28 AC008738.1 STAT3 SH2D6 NCKAP5L ENSG00000227110 RPL39 SOCS3-DT LTA4H FOXJ2 GIGYF2 ODAD1 CDK10 MSMP EIF1 MAP3K7CL PIGX TOP3A
RPS15 PRMT5-DT PREB TGFBRAP1 MAPK9 IL21R RBMXL1 PUS7 IQCH AC007349.3 CPT2 OAZ2 ZCRB1 ATP13A3 AC078802.1 THRAP3 ARL2BP ZNF106 BDP1 LSM7 MLLT3 ENSG00000241641 USP12 RFXAP AC011396.1
TJAP1 ENSG00000233891 SAMD9L ZNF383 IL1RN KRTCAP3 LARGE1 LYPD3 LINC00680 CCDC171 AC079305.1 DPY19L3-DT ENSG00000255085 ZC4H2 METTL25B GOLT1A ENSG00000260661 ENSG00000258924 POGK ENSG00000166848 ZBTB37 EXOC1 DEGS1 SF3B1 ENSG00000280893
KCNK7 ERC1 ERCC6L2 ENSG00000202360 LINC02392 ENSG00000248275 ZBTB24 CSGALNACT1 LOC100507384 BOD1 CHIT1 AC087276.2 PLEKHM1 CDC42EP4 TMEM18-DT DSTN CABLES2 EFNA3 TMEM106A DNAJB12 MRPS24 ENSG00000258704 DNAJC3-DT SUGT1P4-STRA6LP ENSG00000281079
ACLY RAB24 CROT ENSG00000254427 RAB11FIP2 LOC124900366 PSG8 MAPRE1 LAIR1 MYH9-DT TRIM16L ENSG00000120709 CEND1 ZBTB14 STK25 METTL6 TOX-DT CASP3 AP1S2 GRIN1 BIN2P2 MED15P9 METTL16 GSPT2 ENSG00000255427
AC010336.1 TAF8 PSMB8 NDRG2 ENSG00000279781 CLN8-AS1 MT-TP OFD1 BX284668.6 ELAVL1 TRIM28 SETD3 TMEM160 ITPR1-DT AC244453.2 VPS29 ENSG00000269181 RNY1P10 RNU7-88P HYI-AS1 NT5DC1 AC092720.1 GUF1 MOCS2-DT AP1G1
HLA-E AC092944.1 HAUS3 POLG-DT TTC12-DT DFFB NDUFAB1 CLDN4 ENSA SNORD32A PWP1 ENSG00000255835 ENSG00000243024 PCNX3 ATF6-DT GATB HGSNAT CACNA2D4 CCDC71 CBR4 CENPH CLEC2B GPR19 LRRK1 FBXL9P
LRRFIP2 ZNF706 B4GALNT1 CCDC30 POLR1HASP MITF H2AC21 PLEK OBI1 RPS2 NOL6 CEP41 PRPF19 HUWE1 KLHL18 SUOX GMFB GLI1 LOC105370645 SLC12A7 RNF19A MOSPD3 CNIH1 IL20RB CSTPP1
ST6GALNAC6 SPRY3 MTND2P7 PTPN6 SDCBP2 AP1S1 NUMA1-AS1 SLC49A4 SRP14-DT GPNMB GTF2H5 MIR5695 SNRNP25 ELK4 FGF21 PTCD1 ENSG00000224834 ACBD5 RPF1 SOS2 BMP2K-DT MT-TW PRRC2C OBI1-AS1 DEPTOR
STAU1 POLR3F ECHDC1 RNF24 MAGED1 AC018653.1 AC012615.5 PRCC NMD3 LRRC43 SMPD2 RHOT1 ODAD3 AC087752.3 MAP1LC3A TOR2A EGR2 ZNF581 MTCO3P12 PAF1 COQ9 LAMTOR5 KLHL11 NEFM MIR4471
COPS8-DT RBBP7 DICER1-AS1 GPKOW CEP350 ZNF260 CYP20A1 RNF130 CCT8 RNU4-1 AC113189.1 ENPP3 CFAP126 CINP PEAR1 MAMDC4 MRPL57 ANGEL1 PDAP1 TERF1 FUNDC1 MXRA7 ZNF394 SFT2D3 TRAPPC2L
AC012485.1 NAGPA TRMU TUBD1 AC109454.2 ARPC1B SF1 SLC39A1 CSNK1G2 KRT16 TRIM39 AMD1 CCDC28A PCDH15 DLD SERPINB6 ENSG00000260249 ENSG00000283411 EFNA1 FKTN Y_RNA CALM2 C19orf48P NAGLU EIF6
MEF2A SYNE4 SCYL1 PPP6C AC006213.2 RNA5SP399 RNU6-1158P MUL1 NMRAL1 UROD FURIN ENSG00000227508 HEBP1 ZNF622 NQO2 HSPB1 RINL LINC02014 CCDC59 ATRAID CCDC28B IKZF2 SNHG11 USP19 SP100
ENSG00000278830 AC026803.2 NCAPG ENSG00000240875 RPL17 EMX1 SIK2 TTC23L-AS1 AC112721.2 ENSG00000257935 AC004825.2 CWC22 AC121761.2 CAPN2 GLRX C19orf25 VTRNA1-3 SNRPG PHIP MEX3C C12orf75-AS1 SAMD9 EXOG DDR1 AC008403.3
LINC02709 PKD1P6 BCKDK AGPAT4 ENSG00000224441 HRH2 ZNF740 NHLRC3 GMNN ENSG00000226803 DNAJA3 APOO AP001453.1 HIRA POLR2B XAF1 CRISPLD2 ENSG00000233937 AL139099.4 ENSG00000271991 ZNF544 TCTN3 NLRC5 SLK CATSPER2P1
ENSG00000267334 PGGHG CCDC150 SNORA70C NGLY1 MED11 CDKL3 EFCAB11 MIER1 DDX31 SIAE VASP VPS35 LOC105376805 HM13 AC009522.1 LINC01270 POMGNT2 ATP5MC3 RNA5SP403 ERGIC2 FASTKD5 ENSG00000258404 ZNF554 ENSG00000277757
MEF2C-AS2 MDGA1 AC092802.2 DNAJB4 DNAJC9-AS1 RPL21 RSPH4A ABHD4 PPM1F AC001226.1 C10orf88 FAM151B-DT COX6A1 CSRNP2 PARD6A AC024575.1 MAPK6 RANBP10 SNORD13 TSPOAP1 NUDT9 AC011586.1 ARHGAP17 TAP1 GRB2
BEGAIN ENSG00000283156 ZNF836 PPA2 LBX2 CPEB4 FIP1L1 SPIN3 ENSG00000279119 PAFAH2 MIGA1 PALM MIR3613 AL590787.1 BUB3 NCBP3 ENSG00000151327 PPP1R16A DPM2 AC015912.3 PRPF40B USP22 ENSG00000227492 TLCD3B ENSG00000228175
AC006483.2 ISM2 AL391834.2 AFMID PHAX ZKSCAN2 CLCN3 AL121944.1 STMN1 MGAM2 CAPZA1 ENSG00000115239 GPBP1L1 ACTN1 CIMIP2B ENSG00000231712 TIMCC AC126696.1 KNL1 MORC4 CRAT TECPR1 HOMER1 ENSG00000206828 TMEM14C
LRIG1 TRIB3 ZNF100 ENSG00000233058 PSMD7 TSACC POU6F1 ACACA MAFG RTN2 COPS8 CORO1A ZNF322 HEMGN LOC124900558 MIA ALG12 CCDC162P RN7SL531P SDHAF3 LZTS1 SLC25A20 AC068014.1 LINC02175 GBP1
SDHAF2 PEX6 KANK1 AC107373.2 AC100810.3 SCAMP3 RPL14 RNU1-19P ING2 ENSG00000225979 APOBEC3C NCKIPSD MYOM2 NDUFB9 UBAP2 LOC100419046 MAN1B1-DT ZNF433-AS1 SH3RF2 Metazoa_SRP ENSG00000260565 ENSG00000270069 RAPGEF2 SNHG28 MIR3667HG
LIN37 CD58 PRPF39-DT B4GAT1 TM2D2 LRRC1 CRNKL1 ENSG00000267179 LINC00861 ENSG00000229048 CADM1 ATF2 AC135178.4 NDUFV3 ENSG00000233483 ENSG00000226440 NSUN5 ALDOA PPDPF TKTL1 ENSG00000242111 WRAP53 TEAD1 NAV1 SLC7A11
RAB5C CDC6 BAZ2B AC002470.1 RPS7 ENSG00000221990 AL132801.1 ZNF286B RPL31P10 CSDE1 TRADD TADA2A AK6 FRG1 TENT5C DNAJA4-DT XPNPEP3 NUDT13 LINC01703 E2F6 RNU6-7 PLA2G6 CHTOP ENSG00000270024 HK2
AL357314.1 MRPL4 ABCA9 TOPORS AMZ2P1 TRIM46 LINC01671 TRPV2 RPL8 ZNF703 AC005972.1 PTP4A2 ENSG00000255968 RDM1 ATG101 ENPP2 SNAP47 RPL31 AC013394.1 ENSG00000267676 MACIR TCF3 CLTA STK40 PSME2
ARHGAP18 NBPF26 BRCA2 ABAT TTC32 SLC29A2 TRIM41 ZSCAN26 RB1CC1 ENSG00000282836 ZNF70 FBXO28 LINC00957 SNX27 H2BC10 ABCC10 ZDHHC13 IGSF9B LINC03040 SAMHD1 SNRPN RNFT2 NDFIP2-AS1 E2F3 PRKAG1
AK3 NPR1 SGK1 BORA JPT1 GRPEL2 HERPUD2-AS1 FAM161A RILP TSC22D2 ZBED3-AS1 RPP21 KDM7A-DT SP5 SRD5A3 SPRYD7 GGCT UBE2E3 CDK5RAP3 ZEB1-AS1 LINC01347 CD48 SMAP1 ATP7B CYTH4
METTL8 CSTF3-DT MRPL54 ZNF702P ENSG00000232504 CCL5 NHLRC1 LINC02648 INTS3 ENSG00000266969 ORC4 H4C13 EIF1B ADORA2A FA2H TIMELESS CNOT6L TRIM74 TP53BP2 SUV39H2 ENSG00000217801 STAT4-AS1 NR4A1 FKBP2 KHSRP
UBXN10-AS1 MEAK7 BLTP3B FLYWCH1 MT-TV ACOX3 CPS1 H2BC16P NIBAN3 ELOA-AS1 ILF3-DT KCTD12 MRPL43 GRID2IP TRIB1 AC096920.1 GNPTAB ENSG00000270344 NBR2 MIR5188 PUM2 MRPL1 USP36 EIF3M SDHAP4
CDC45 ZNF816 GMDS-DT ACTMAP TCF4 NAPB AKAP7 ACAP2 GMPR2 PRPSAP1 ZNF714 WBP4 RNU1-119P GRIP2 ENKD1 ZNF517 CLASRP AC087477.5 DST JAML ZNF664 ZNF57 ARMC1 BBS2 SYMPK
LOC124902453 ENSG00000243349 PCOLCE2 SRF ENTPD4 UBE2Q2P13 NCAPD2 PDE6G ENSG00000227543 USPL1 FAM221A KIFAP3 GGA1 GALNT6 ENSG00000228327 AC020900.1 AL135905.1 LZTR1 VPS37C AL021707.3 SMAD6 NDUFA9 TAMM41 CD40 RNVU1-2
